# miR-758-3p

Organism: Homo sapiens
Source: TargetScan Human 7.2
Method: predicted from conserved seed matches in 3' UTRs; 8mer sites are usually the strongest, then 7mer-m8 and 7mer-A1

Predicted targets whose best site is 7mer-a1 (92):
ASXL2, CDH6, NOTCH2, RBMS2, DCUN1D1, NFE2L3, CDK13, NSUN3, DDX5, WAC, CSNK1G1, SH2D7, TRIP11, SPRY1, HIC2, PKIA, RWDD4, RASSF8, SGIP1, WDR41, CFL2, PLPP3, PLXDC2, CASP3, IL6ST,
MTDH, DUSP1, SNX11, ENPP6, BHLHE41, RBFOX3, RYBP, HSPA4L, ARHGAP36, SYNGR2, EEA1, XYLT1, LRIT3, ELOC, TBX4, ZNF609, CAMK1D, GSTO2, SURF2, CCNG1, TP53I11, DSTN, YIPF4, TCF7L1, OTX1,
DACT3, ZBTB20, USP15, SEC16B, EIF5B, FGD1, ADAMTS5, KHSRP, UTP4, GPR37, IDH2, PATJ, TSPOAP1, RAB29, HMGA1, ERC1, LINC02898, ABHD10, CENPO, NUP37, TCEANC, CSNK1A1, CTD-2054N24.2, PLCL1, OSBPL10,
HNRNPA0, PAX6, PPP2R2C, QTMAN, ZFP91, MAP7, ADD1, BAMBI, SRSF10, ZC3H14, TET3, MIPOL1, NPNT, FBXL20, CENPP, ETV6, COL4A4

Predicted targets whose best site is 7mer-m8 (57):
STRN3, GFAP, CNTD1, ANGPT2, VAPB, TMPPE, ANGPTL3, ANTXR2, GJA9, TMEM65, CBX5, TFCP2L1, LURAP1, SCN1A, KIF24, USP31, ATP2B2, TSC22D2, S1PR1, CUX2, BMP7, PTGR3, IAH1, ERMP1, SNTB2,
C1orf21, JOSD1, DCDC2B, KBTBD13, SLC46A1, HYCC1, EMSY, TMEM229B, TVP23A, EAF1, MMP16, PSTPIP1, PGP, FBN1, SRRM4, NCOA3, TFRC, WWC1, MCMDC2, PGPEP1, FASTK, CAMK2N1, MYCBP, JADE2, ZFPM2,
SYNM, HNRNPU, CDHR2, ILK, CADM1, RABEP1, DCUN1D5

Predicted targets whose best site is 8mer (122):
- TERB1 (telomere repeat binding bouquet formation protein 1)
- VIL1 (villin 1)
- PIK3CA (phosphatidylinositol-4,5-bisphosphate 3-kinase catalytic subunit alpha)
- UNC5D (unc-5 netrin receptor D)
- MAP2K1 (mitogen-activated protein kinase kinase 1)
- GDE1 (glycerophosphodiester phosphodiesterase 1)
- PUM2 (pumilio RNA binding family member 2)
- USP6NL (USP6 N-terminal like)
- SPTLC2 (serine palmitoyltransferase long chain base subunit 2)
- SLC38A1 (solute carrier family 38 member 1)
- A1CF (APOBEC1 complementation factor)
- ZNF613 (zinc finger protein 613)
- RELN (reelin)
- REPS2 (RALBP1 associated Eps domain containing 2)
- ABCA1 (ATP binding cassette subfamily A member 1)
- FGFBP3 (fibroblast growth factor binding protein 3)
- ZBTB7A (zinc finger and BTB domain containing 7A)
- DGKH (diacylglycerol kinase eta)
- AC012215.1
- SUN2 (Sad1 and UNC84 domain containing 2)
- HLF (HLF transcription factor, PAR bZIP family member)
- SLC14A1 (solute carrier family 14 member 1 (Kidd blood group))
- GOLPH3 (golgi phosphoprotein 3)
- C9orf38
- C6orf120 (chromosome 6 open reading frame 120)
- CACUL1 (CDK2 associated cullin domain 1)
- NT5C1A (5'-nucleotidase, cytosolic IA)
- VEZF1 (vascular endothelial zinc finger 1)
- CALCR (calcitonin receptor)
- STAT5B (signal transducer and activator of transcription 5B)
- MAP4K3 (mitogen-activated protein kinase kinase kinase kinase 3)
- MAD2L1 (mitotic arrest deficient 2 like 1)
- FLI1 (Fli-1 proto-oncogene, ETS transcription factor)
- GAD2 (glutamate decarboxylase 2)
- DDX19B (DEAD-box helicase 19B)
- PRKAR2B (protein kinase cAMP-dependent type II regulatory subunit beta)
- BICRA (BRD4 interacting chromatin remodeling complex associated protein)
- NOP2 (NOP2 nucleolar protein)
- BACH2 (BACH transcriptional regulator 2)
- SLC12A3 (solute carrier family 12 member 3)
- SV2C (synaptic vesicle glycoprotein 2C)
- FBRSL1 (fibrosin like 1)
- UTP14C (UTP14C small subunit processome component)
- CPEB4 (cytoplasmic polyadenylation element binding protein 4)
- AHCY (adenosylhomocysteinase)
- LYRM2 (LYR motif containing 2)
- LIN7A (lin-7 cell polarity scaffold A)
- PGRMC1 (progesterone receptor membrane component 1)
- ZBTB38 (zinc finger and BTB domain containing 38)
- ZFHX3 (zinc finger homeobox 3)
- NDNF (neuron derived neurotrophic factor)
- RNF150 (ring finger protein 150)
- MRPL3 (mitochondrial ribosomal protein L3)
- ARMC10 (armadillo repeat containing 10)
- FRRS1L (ferric chelate reductase 1 like)
- C1GALT1 (core 1 synthase, glycoprotein-N-acetylgalactosamine 3-beta-galactosyltransferase 1)
- HIPK3 (homeodomain interacting protein kinase 3)
- ZNF772 (zinc finger protein 772)
- AC138655.1
- PGM3 (phosphoglucomutase 3)
- SLC25A16 (solute carrier family 25 member 16)
- MIA3 (MIA SH3 domain ER export factor 3)
- FAM13A (family with sequence similarity 13 member A)
- WDR31 (WD repeat domain 31)
- NOC3L (NOC3 like DNA replication regulator)
- ENTPD7 (ectonucleoside triphosphate diphosphohydrolase 7)
- ST6GALNAC3 (ST6 N-acetylgalactosaminide alpha-2,6-sialyltransferase 3)
- CNNM4 (cyclin and CBS domain divalent metal cation transport mediator 4)
- SUCNR1 (succinate receptor 1)
- XPO4 (exportin 4)
- STK40 (serine/threonine kinase 40)
- CDK19 (cyclin dependent kinase 19)
- ADAMTS17 (ADAM metallopeptidase with thrombospondin type 1 motif 17)
- DNAJC28 (DnaJ heat shock protein family (Hsp40) member C28)
- SOCS7 (suppressor of cytokine signaling 7)
- KDM6A (lysine demethylase 6A)
- KPNA3 (karyopherin subunit alpha 3)
- MEPE (matrix extracellular phosphoglycoprotein)
- MEIS2 (Meis homeobox 2)
- GALNT10 (polypeptide N-acetylgalactosaminyltransferase 10)
- NAA40 (N-alpha-acetyltransferase 40, NatD catalytic subunit)
- FBXL7 (F-box and leucine rich repeat protein 7)
- PPP1R7 (protein phosphatase 1 regulatory subunit 7)
- VMP1 (vacuole membrane protein 1)
- MYH9 (myosin heavy chain 9)
- C1orf198 (chromosome 1 open reading frame 198)
- ARPIN-AP3S2 (ARPIN-AP3S2 readthrough)
- ZRSR2P1 (ZRSR2 pseudogene 1)
- FAM161A (FAM161 centrosomal protein A)
- CAMK4 (calcium/calmodulin dependent protein kinase IV)
- STXBP1 (syntaxin binding protein 1)
- AL627171.2
- GPR61 (G protein-coupled receptor 61)
- ANG (angiogenin)
- AP3S2 (adaptor related protein complex 3 subunit sigma 2)
- TMEM59 (transmembrane protein 59)
- SPATA17 (spermatogenesis associated 17)
- GRIK3 (glutamate ionotropic receptor kainate type subunit 3)
- CYP7B1 (cytochrome P450 family 7 subfamily B member 1)
- STRN (striatin)
- RHOQ (ras homolog family member Q)
- ITGB6 (integrin subunit beta 6)
- RBM15B (RNA binding motif protein 15B)
- FTSJ3 (FtsJ RNA 2'-O-methyltransferase 3)
- KCNV1 (potassium voltage-gated channel modifier subfamily V member 1)
- MBNL3 (muscleblind like splicing regulator 3)
- PDE7B (phosphodiesterase 7B)
- RAD51 (RAD51 recombinase)
- C5orf15 (chromosome 5 open reading frame 15)
- LVRN (laeverin)
- ST6GAL2 (ST6 beta-galactoside alpha-2,6-sialyltransferase 2)
- HMCES (5-hydroxymethylcytosine binding, ES cell specific)
- MXD1 (MAX dimerization protein 1)
- HMGB3 (high mobility group box 3)
- DARS2 (aspartyl-tRNA synthetase 2, mitochondrial)
- B3GNT9 (UDP-GlcNAc:betaGal beta-1,3-N-acetylglucosaminyltransferase 9)
- TAB1 (TGF-beta activated kinase 1 (MAP3K7) binding protein 1)
- SEPTIN8 (septin 8)
- TFAM (transcription factor A, mitochondrial)
- MOB3B (MOB kinase activator 3B)
- CEP15 (centrosomal protein 15)
- ZNF618 (zinc finger protein 618)
